Organism: Mus musculus
Source: CellMarker 2.0
Tissue: Pancreas
Condition: normal

Marker genes (2):
- H-2b: experiment (PMID 33723230)
- MHCII: experiment (PMID 33723230)

Cell type: M1 macrophage, Pancreas
Cell Ontology: CL:0000863
Papers: Neddylation pathway alleviates chronic pancreatitis by reducing HIF1α-CCL5-dependent macrophage infiltration. Cell death & disease 2021 (PMID 33723230)
